Organism: Homo sapiens
Source: Harmonizome dataset PFOCR Pathway Figure Associations 2024
Set type: pathway
Association: protein-pathway associations extracted from figures in published literature
Measurement: association by literature curation

Genes (12):
- BOC (BOC cell adhesion associated, oncogene regulated)
- CDON (cell adhesion associated, oncogene regulated)
- GAS1 (growth arrest specific 1)
- GLI2 (GLI family zinc finger 2)
- GLI3 (GLI family zinc finger 3)
- GRK2 (G protein-coupled receptor kinase 2)
- KIF7 (kinesin family member 7)
- MOS (MOS proto-oncogene, serine/threonine kinase)
- SCUBE2 (signal peptide, CUB domain and EGF like domain containing 2)
- SMO (smoothened, frizzled class receptor)
- SPOP (speckle type BTB/POZ protein)
- SUFU (SUFU negative regulator of hedgehog signaling)

Gene list: PMC10821092__F1
Pharmacology of Veratrum californicum Alkaloids as Hedgehog Pathway Antagonists (Pathway Figure Optical Character Recognition, )
Study: PMC10821092
Link: https://pfocr.wikipathways.org/figures/PMC10821092__F1.html
